SN50 peptide
Homo sapiens, Harmonizome dataset CTD Gene-Chemical Interactions

Link: http://ctdbase.org/detail.go?type=chem&acc=C118258
Set type: chemical
Association: gene-chemical associations by manual literature curation
Measurement: association by literature curation

Genes (39):
- SOD2 (superoxide dismutase 2)
- AHR (aryl hydrocarbon receptor)
- IL6 (interleukin 6)
- BIRC2 (baculoviral IAP repeat containing 2)
- BAX (BCL2 associated X, apoptosis regulator)
- NOS2 (nitric oxide synthase 2)
- PTGS2 (prostaglandin-endoperoxide synthase 2)
- IL1B (interleukin 1 beta)
- TNF (tumor necrosis factor)
- STS (steroid sulfatase)
- ADIPOQ (adiponectin, C1Q and collagen domain containing)
- TP53 (tumor protein p53)
- ICAM1 (intercellular adhesion molecule 1)
- MCL1 (MCL1 apoptosis regulator, BCL2 family member)
- ITGB1 (integrin subunit beta 1)
- NFKB1 (nuclear factor kappa B subunit 1)
- BAD (BCL2 associated agonist of cell death)
- PLAU (plasminogen activator, urokinase)
- BIRC3 (baculoviral IAP repeat containing 3)
- CFLAR (CASP8 and FADD like apoptosis regulator)
- UCP2 (uncoupling protein 2)
- TGFB1 (transforming growth factor beta 1)
- MMP9 (matrix metallopeptidase 9)
- CDKN1A (cyclin dependent kinase inhibitor 1A)
- IFNG (interferon gamma)
- ITGA4 (integrin subunit alpha 4)
- CXCL8 (C-X-C motif chemokine ligand 8)
- HMOX1 (heme oxygenase 1)
- FTH1 (ferritin heavy chain 1)
- TNFRSF21 (TNF receptor superfamily member 21)
- FN1 (fibronectin 1)
- TERT (telomerase reverse transcriptase)
- MSH2 (mutS homolog 2)
- GRIN1 (glutamate ionotropic receptor NMDA type subunit 1)
- BCL2 (BCL2 apoptosis regulator)
- RELA (RELA proto-oncogene, NF-kB subunit)
- BCL2A1 (BCL2 related protein A1)
- MMP2 (matrix metallopeptidase 2)
- CP (ceruloplasmin)
